Organism: Homo sapiens
Source: TransmiR v3, ChIP-seq

Level 1: binding at a predicted promoter (3):
- hsa-mir-12136
- hsa-mir-8089
- hsa-mir-4477a

Level 2: binding at a promoter supported by high-throughput data (1):
hsa-mir-6866

Transcription factor: PRDM2 (PR/SET domain 2)
